# Ganglioside GT3 (d18:0/26:1(17Z))

Organism: Homo sapiens
Source: Harmonizome dataset HMDB Metabolites of Enzymes
Set type: metabolite
Association: protein-metabolite associations by manual literature curation
Measurement: association by literature curation

Genes (39):
CD1C, PIGO, GM2A, PLEKHA8, PIGL, CPTP, CD1B, PIGB, PIGZ, GPAA1, PIGV, PIGG, PIGW, PIGM, PIGH, PLEKHA8P1, PIGA, PIGU, PIGX, PIGY, GLTPD2, B3GNT5, CD1E, NPC2, PIGP,
PIGT, GBGT1, CD1A, B3GALT5, PIGF, GBA2, PIGS, PIGK, LBP, PIGQ, GLTP, PIGN, PIGC, CD1D

Link: http://www.hmdb.ca/metabolites/HMDB12066
